Organism: Homo sapiens
Source: Harmonizome dataset DrugBank Drug Targets
Set type: drug
Association: protein-drug associations by manual literature curation
Measurement: association by literature curation

Genes (9):
- CYC1 (cytochrome c1)
- UQCR10 (ubiquinol-cytochrome c reductase, complex III subunit X)
- UQCR11 (ubiquinol-cytochrome c reductase, complex III subunit XI)
- UQCRB (ubiquinol-cytochrome c reductase binding protein)
- UQCRC1 (ubiquinol-cytochrome c reductase core protein 1)
- UQCRC2 (ubiquinol-cytochrome c reductase core protein 2)
- UQCRFS1 (ubiquinol-cytochrome c reductase, Rieske iron-sulfur polypeptide 1)
- UQCRH (ubiquinol-cytochrome c reductase hinge protein)
- UQCRQ (ubiquinol-cytochrome c reductase complex III subunit VII)

Set: (5S)-3-ANILINO-5-(2,4-DIFLUOROPHENYL)-5-METHYL-1,3-OXAZOLIDINE-2,4-DIONE
An oxazolidine that has formula C16H12F2N2O3. (Chemical Entities of Biological Interest Ontology, CHEBI_42444)
Link: http://www.drugbank.ca/drugs/DB07763
